# PMC10385932__F1

Organism: Homo sapiens
Source: Harmonizome dataset PFOCR Pathway Figure Associations 2024
Set type: pathway
Association: protein-pathway associations extracted from figures in published literature
Measurement: association by literature curation

Reigniting hope in cancer treatment: the promise and pitfalls of IL-2 and IL-2R targeting strategies (Pathway Figure Optical Character Recognition, )

Genes (8):
- ATF3 (activating transcription factor 3)
- EGR1 (early growth response 1)
- IL2RA (interleukin 2 receptor subunit alpha)
- IL2RB (interleukin 2 receptor subunit beta)
- ITK (IL2 inducible T cell kinase)
- JAK1 (Janus kinase 1)
- JAK3 (Janus kinase 3)
- SOCS1 (suppressor of cytokine signaling 1)

Study: PMC10385932
Link: https://pfocr.wikipathways.org/figures/PMC10385932__F1.html
